Organism: Homo sapiens
Source: Harmonizome dataset GO Cellular Component Annotations 2015
Set type: cellular component

Genes (59):
HLA-DQA2, HLA-DQB2, GAD1, DENND1A, HBEGF, SLC32A1, CLTA, AP2S1, AP1M2, FZD2, FZD5, HSPA8, AP3B1, ROR2, AP1B1, TYRP1, VAMP2, LDLR, HIP1, DAB2, HLA-DPA1, AP1M1, CEMIP, RAB3A, CD9,
HLA-DRB1, SLC18A3, HLA-DPB1, HLA-DQB1, CLTC, AP2B1, FZD4, GAD2, AP2A1, FCGR1A, SLC18A2, CD207, MYO6, RASSF9, CD74, HLA-DRA, SH3GL2, HLA-DRB5, DNAJC5, VAMP3, SLC18A1, AP1G1, AP2A2, AP3B2, DBNL,
FCGR1BP, AP2M1, HIP1R, WNT5A, HLA-DRB4, APOB, SYT1, SLC17A7, HLA-DRB3

Set: clathrin-coated vesicle membrane
The lipid bilayer surrounding a clathrin-coated vesicle. (Gene Ontology, GO_0030665)
Link: http://amigo.geneontology.org/amigo/term/GO:0030665
